GO term: neuropeptide hormone activity
Species: Caenorhabditis elegans
Database: Gene Ontology annotations
Description: The action characteristic of a neuropeptide hormone, any peptide hormone that acts in the central nervous system. A neuropeptide is any of several types of molecules found in brain tissue, composed of short chains of amino acids; they include endorphins, enkephalins, vasopressin, and others. They are often localized in axon terminals at synapses and are classified as putative neurotransmitters, although some are also hormones.
Identifier: GO:0005184
Synonyms: neurohormone
Parent terms: is a hormone activity; is a neuropeptide activity
Child terms with annotated genes: neurohypophyseal hormone activity (1)
Aspect: molecular function
Evidence codes: IEA electronic annotation

Genes annotated directly (3):
- nlp-14 (Neuropeptide-Like Protein): enables, IEA
- nlp-15 (Neuropeptide-Like Protein): enables, IEA
- ZC168.2 (uncharacterized protein): enables, IEA

Further genes annotated to more specific terms (1):
ntc-1
